Transketolase (TK)
Therapeutic Target Database, literature-reported target

Gene: TKT
Synonyms: TKT1; SDDHD; HEL107; HEL-S-48
Class: Transketolase
EC number: EC 2.2.1.1
Function: Catalyzes the transfer of a two-carbon ketol group from a ketose donor to an aldose acceptor, via a covalent intermediate with the cofactor thiamine pyrophosphate.

Drugs by highest clinical status
Investigative: 1-Methoxy-2-[2-(2-Methoxy-Ethoxy]-Ethane (inhibitor)
